Organism: Bos taurus
Source: Gene Ontology annotations
Aspect: molecular function
Evidence codes: IEA electronic annotation

Genes annotated directly (1):
- ABCA2 (ATP binding cassette subfamily A member 2): enables, IEA

GO term: ceramide floppase activity
Catalysis of the movement of ceramide from the cytosolic to the exoplasmic leaflet of a membrane, using energy from the hydrolysis of ATP.
Identifier: GO:0099038
Synonyms: ceramide floppase activity (cytosolic to exoplasmic leaflet)
Parent terms: is a sphingolipid floppase activity
